# PD006132

Organism: Homo sapiens
Source: Probes & Drugs

Targets (4):
- PIK3CA (phosphatidylinositol-4,5-bisphosphate 3-kinase catalytic subunit alpha): biochemical pActivity 5.94; cellular pActivity 5.53
- PIK3CB (phosphatidylinositol-4,5-bisphosphate 3-kinase catalytic subunit beta): biochemical pActivity 6.16
- PIK3CD (phosphatidylinositol-4,5-bisphosphate 3-kinase catalytic subunit delta): biochemical pActivity 6.15
- PIK3CG (phosphatidylinositol-4,5-bisphosphate 3-kinase catalytic subunit gamma): biochemical pActivity 5.62
